Gene list: positive regulation of cellular protein metabolic process (GO:0032270)
Species: Caenorhabditis elegans
Database: WormEnrichr library Coexpression Predicted GO Biological Process 2018
Set type: genes predicted for the term from their co-expression with genes already linked to it

Genes (100):
- exc-4 (Chloride intracellular channel exc-4)
- F33H2.3 (Acidic leucine-rich nuclear phosphoprotein 32-related protein 1)
- sorf-1 (Suppressor of organelle fusion 1)
- pix-1 (SH3 domain-containing protein)
- C56E6.2 (Ras-related protein Rab-21)
- ceh-13 (Homeobox protein ceh-13)
- hsb-1 (Heat shock factor-binding protein 1)
- rsp-8 (RNA-binding protein;RRM domain-containing protein)
- rabr-1 (RAB family)
- ebax-1 (SWIM-type domain-containing protein)
- hst-6 (Heparan-sulfate 6-O-sulfotransferase)
- flwr-1 (Calcium channel flower)
- egl-26 (Egg-laying defective protein 26)
- ntl-2.1 (NOT2/NOT3/NOT5 C-terminal domain-containing protein)
- cwn-2 (Protein Wnt-2)
- ubc-3 (UBC core domain-containing protein;UBIQUITIN_CONJUGAT_2 domain-containing protein)
- nono-1 (NOPS domain-containing protein;RRM domain-containing protein)
- eya-1 (Protein phosphatase eya-1)
- hmg-1.1 (HMG box domain-containing protein)
- ztf-11 (Zinc finger protein ztf-11)
- goa-1 (Guanine nucleotide-binding protein G(o) subunit alpha)
- sax-3 (Protein sax-3)
- top-1 (DNA topoisomerase 1)
- rsp-2 (putative splicing factor, arginine/serine-rich 2)
- Y54E10A.10 (Ribosome production factor 2 homolog)
- prp-40 (Pre-mRNA-processing factor 40 homolog B;WW domain-containing protein ZK1098.1)
- nhr-25 (Nuclear hormone receptor family member nhr-25)
- rnp-7 (U1 small nuclear ribonucleoprotein 70 kDa)
- unc-6 (Netrin unc-6)
- memb-1 (Golgi SNAP receptor complex member 2 homolog memb-1)
- Y41E3.8 (Glycine Rich Secreted Protein)
- rsp-4 (putative splicing factor, arginine/serine-rich 4)
- mab-20 (Semaphorin-2A)
- cfz-2 (Frizzled-2)
- hel-1 (Spliceosome RNA helicase DDX39B homolog)
- sms-2 (Phosphatidylcholine:ceramide cholinephosphotransferase 2)
- kal-1 (WAP-type 'four-disulfide core)
- syx-3 (Putative syntaxin-3)
- elof-1 (Transcription elongation factor 1 homolog)
- tbx-2 (T-box protein 2)
- swan-1 (WD_REPEATS_REGION domain-containing protein)
- gna-1 (Glucosamine 6-phosphate N-acetyltransferase)
- cpd-2 (Peptidase M14 domain-containing protein)
- sdn-1 (Syndecan;putative syndecan)
- pak-1 (Serine/threonine-protein kinase pak-1)
- mec-8 (RRM domain-containing protein)
- arr-1 (Beta-arrestin arr-1)
- sox-2 (HMG box domain-containing protein;Transcription factor sox-2)
- sex-1 (Steroid hormone receptor family member cnr14)
- ergi-3 (Endoplasmic reticulum-Golgi intermediate compartment protein 3)
- kin-32 (Inactive tyrosine-protein kinase kin-32)
- let-60 (Ras protein let-60)
- his-72 (Histone H3.3 type 2)
- Y48A6B.3 (Putative H/ACA ribonucleoprotein complex subunit 2-like protein)
- hrpa-1 (Heterogeneous nuclear ribonucleoprotein A1)
- ham-3 (SWI/SNF chromatin-remodeling accessory subunit 1)
- rsp-6 (putative splicing factor, arginine/serine-rich 6)
- snfc-5 (SWI/SNF Subunit INI1 DNA binding domain-containing protein)
- nrde-3 (Nuclear RNAi defective-3 protein)
- tsp-21 (Tetraspanin-21)
- hlh-2 (Helix-loop-helix protein hlh-2)
- lin-66 (GATA-type domain-containing protein)
- lsy-2 (Zinc finger protein lsy-2)
- hmg-1.2 (High mobility group protein 1.2)
- epc-1 (Enhancer of polycomb-like protein)
- unc-130 (Forkhead box protein unc-130)
- mig-2 (Ras-related C3 botulinum toxin substrate 1;Signal recognition particle protein)
- dpy-30 (Dosage compensation protein dpy-30)
- hlh-14 (Helix-loop-helix protein 14)
- vab-23 (C4H2-type domain-containing protein)
- ina-1 (Integrin alpha ina-1)
- ceh-16 (Homeobox protein engrailed-like ceh-16)
- arf-1 (ADP-ribosylation factor 1-like 2)
- pkn-1 (protein kinase C)
- copz-1 (putative coatomer subunit zeta)
- cdl-1 (Histone RNA hairpin-binding protein)
- garr-1 (putative H/ACA ribonucleoprotein complex subunit 1-like protein)
- ergi-1 (Endoplasmic reticulum-Golgi intermediate compartment protein 1)
- mig-14 (Protein wntless homolog)
- dsh-1 (DiSHevelled related)
- unc-84 (Nuclear migration and anchoring protein unc-84)
- gldi-4 (ZZ-type domain-containing protein)
- bra-1 (MYND-type domain-containing protein)
- let-19 (Mediator of RNA polymerase II transcription subunit 13)
- lnp-1 (Endoplasmic reticulum junction formation protein lunapark;Endoplasmic reticulum junction formation protein lunapark-1)
- fox-1 (Sex determination protein fox-1)
- plr-1 (putative E3 ubiquitin-protein ligase plr-1)
- mix-1 (Mitotic chromosome and X-chromosome-associated protein mix-1)
- dhhc-1 (Palmitoyltransferase)
- cec-4 (Chromo domain-containing protein cec-4)
- snrp-3 (U1 small nuclear ribonucleoprotein C)
- cst-1 (Serine/threonine-protein kinase cst-1 37kDa subunit)
- mdt-18 (Mediator of RNA polymerase II transcription subunit 18)
- pbrm-1 (Bromo domain-containing protein;HMG box domain-containing protein)
- lin-53 (putative histone-binding protein lin-53)
- ldb-1 (LIM domain-binding protein 1;LIM interaction domain-containing protein)
- F22B5.10 (Calcium load-activated calcium channel homolog)
- ags-3 (Activator of G protein signaling;TPR_REGION domain-containing protein;Tetratricopeptide repeat protein 28)
- ceh-20 (Homeobox protein ceh-20)
- dpy-27 (Chromosome condensation protein dpy-27)
